Organism: Gallus gallus
Source: Gene Ontology annotations
Aspect: biological process
Evidence codes: IBA biological aspect of ancestor; IEA electronic annotation

Genes annotated directly (4):
- ADAM10 (ADAM metallopeptidase domain 10): involved in, IEA
- ADAM17 (ADAM metallopeptidase domain 17): involved in, IEA
- STK39 (serine/threonine kinase 39): involved in, IBA; IEA
- WNK1 (WNK lysine deficient protein kinase 1): involved in, IEA

GO term: positive regulation of T cell chemotaxis
Any process that increases the rate, frequency or extent of T cell chemotaxis. T cell chemotaxis is the directed movement of a T cell in response to an external stimulus.
Identifier: GO:0010820
Parent terms: is a regulation of T cell chemotaxis; is a positive regulation of lymphocyte chemotaxis; is a positive regulation of T cell migration
Regulates: positively regulates T cell chemotaxis
